Set: NCIH727
Species: Homo sapiens
Database: Harmonizome dataset CCLE Cell Line Gene CNV Profiles
Description: disease: carcinoid (Cell Line Ontology, CLO_0008111)
Set type: cell line
Association: gene-cell line associations by copy number variation of gene across cell lines
Measurement: copy number variation by microarray

High copy number (1177):
TCERG1, CPXCR1, TTC3, ZNF423, CPLANE2, ARHGEF19, SPATA21, ZNF804B, NECAP2, CROCCP3, RASGEF1B, SZRD1, FBXO42, EPHA2, SPEN-AS1, UQCRHL, SLC25A34, AGMAT, CTRC, CASP9, FBLIM1, CELA2B, CELA2A, DNAJC16, TMEM82,
EFHD2, NXN, SIK3, SNTG1, TMEM51-AS1, ZBTB17, SRARP, SPEN, RNF24, DDI2, LRP4-AS1, LRP4, POU4F3, FAM131C, CLCNKB, HSPB7, CLCNKA, MPV17L2, RAB3A, IFI30, PIK3R2, PDE4C, MAST3, IQCN, LOC729966,
MIR3188, JUND, LINC02716, SNORD67, MIR5582, C11ORF48, CSKMT, UQCC3, UBXN1, SNORA57, CBLIF, OR4D11, OR4D9, OR4D10, OR5A2, OR5AN1, OR5A1, OR4D6, ARFGAP2, PACSIN3, IL12RB1, PLAC8L1, SH3RF2, LRRN4CL, LSM4,
SLC35C1, MIR3189, GNG3, CKAP5, MPEG1, DTX4, FAM111B, FAM111A, MS4A2, OOSP2, MS4A3, INTS5, GANAB, LRRC25, SSBP4, ISYNA1, TCN1, MS4A8, GDF15, CROCC, MRPL16, OR10V2P, MS4A10, MS4A15, KLHL26,
TMEM59L, REX1BD, CRLF1, STX3, B3GAT3, EEF1G, ROM1, TUT1, MTA2, EML3, OR10V1, BSCL2, CREB3L1, CHRM4, DGKZ, MIR4688, MDK, MIR3160-1, MIR3160-2, HARBI1, COMP, AGBL2, FNBP4, ATG13, CRTC1,
RBM27, OR4S1, ZNF408, ARHGAP1, TSHZ3, SPI1, MIR3162, MYBPC3, MADD, SLC39A13, RAPSN, PSMC3, CELF1, MTCH2, DDB2, NR1H3, ACP2, SCGB1D1, SCGB2A1, INCENP, FREY1, MAPK8IP1, CRY2, PEX16, LARGE2,
PHF21A, CSTPP1, TMEM138, CYB561A3, TKFC, DDB1, TMEM216, CPSF7, LARS1, OR4X1, OR4X2, OR4B1, OR4C3, SLC22A6, OR6Q1, MS4A7, MS4A14, LINC00301, MS4A5, MS4A12, MS4A13, MS4A6A, FKBP8, MS4A6E, MS4A1,
ZNF728, SLC5A5, RPL18A, SNORA68, KCNN1, ARRDC2, GLYATL1, SLC15A3, CD5, TMEM109, VPS37C, CD6, TMEM132A, PRPF19, ZP1, CCDC86, PTGDR2, FOLH1, MAP1S, FCHO1, NWD1, TMEM38A, UBA52, AMBRA1, HAUS8,
NUP160, GTPBP3, ANO8, PGLS, UNC13A, NIBAN3, SLC27A1, COLGALT1, OSBP, PATL1, NXNL1, TMEM221, MVB12A, BST2, PLVAP, OR5M10, SNHG1, OR9Q2, CHRM1, SNORD30, SNORD31, SLC3A2, SNORD22, SNORD25, SNORD27,
SNORD26, SNORD29, SNORD28, FHAD1, PTPMT1, KBTBD4, FAM180B, NDUFS3, C1QTNF4, MYO9B, DDA1, MRPL34, SCGB1D2, ANKLE1, ABHD8, PCDH11X, SLC22A8, OR4C45, OR10W1, MS4A4A, OR1S1, OR1S2, OR10Q1, SLC22A24, UPF1,
CERS1, GDF1, OR5B17, STX5, PGPEP1, F2, OR9I1, PGA3, KXD1, BTBD18, SELENOH, CCDC124, OR9Q1, ELL, GLYATL2, JAK3, INSL3, B3GNT3, TRIM64C, CNTF, GLYAT, SMIM7, SCGB1D4, ZFP91, ZFP91-CNTF,
OR5M11, F2RL3, SIN3B, PRG2, P2RX3, SLC43A1, RTN4RL2, NR2F6, OCEL1, USE1, USHBP1, BABAM1, APLNR, TIMM10, SELENOS, LOC100507472, SNRPA1, OR5B3, OR5B2, OR5B12, OR5B21, UBE2L6, TGIF2LX, SMTNL1, CHERP,
CALR3, C19orf44, NXF1, AHNAK, WDR74, SYT7, LRRC10B, MIR4488, SDHAF2, SAXO4, FAM32A, CIB3, OR4A47, RPLP0P2, HOMER3, DDX49, COPE, HNRNPUL2, ZNF714, PGA4, LPXN, SSRP1, CNOT12, ZNF626, PTPRJ,
VWCE, ZNF430, ZNF85, MED19, TMX2, ZDHHC5, OR5M1, HNRNPUL2-BSCL2, OR5M8, PRG3, KAZN, SLC43A3, LRRC55, CLP1, SERPING1, SCGB1A1, TMEM179B, TMEM223, TAF6L, POLR2G, HSH2D, KLF2, AP1M1, NCALD, SUGP2,
OR10H1, OR10H5, UCA1, TTC9C, TRIM49B, TRIM51G, ZNF431, ZNF98, GOLGA2P9, CTNND1, MIR130A, YPEL4, ZNF99, RAB8A, PGA5, ZNF724, LRRK1, OR5AP2, OR5AR1, OR9G1, OR9G9, OR5M9, OR5M3, OR9G4, SLC35E1,
OR4C11, RAB3IL1, ZNF729, ZNF726, TM2D3, SLC22A25, LOC441601, SCGB2A2, LOC646813, FTH1, BEST1, ALDH1A3, LYSMD4, OR8J1, PLEKHM2, DNM1P46, OR8K1, CHSY1, SLC25A42, ARMC6, DAGLA, MYRF-AS1, ZNF429, MYRF, CYP4F24P,
ZNF493, ZNF708, ZNF738, LINC00664, MEF2A, ZNF492, EPS15L1, ZNF91, OR4C13, OR5AK2, ZNF682, TMX2-CTNND1, SLC22A10, OR8U3, LINC00661, OR10H4, CYP4F11, CYP4F2, TPM4, OR8U1, FADS3, OR4F15, TARS3, ZNF675, SLC22A9,
ZNF681, OR4F6, LOC641367, ZNF100, ZNF43, ZNF737, LINS1, ZNF676, ASB7, FADS2, MIR1908, ZNF208, TMEM258, FEN1, MIR611, FADS1, PCSK6, OR8H1, OR8K3, OR5T1, ZNF90, OR10H3, LOC440040, OR5AK4P, LPAR2,
GMIP, ATP13A1, OR4C12, LINC00905, IGSF9B, MIR4697, FAM47C, DYNLT3, XK, CYBB, RPSA2, HAVCR1P1, OR5T3, TMEM161A, CCDC78, CIAO3, METRN, HAGHL, ANTKMT, LINC00663, PBX4, NDUFA13, YJEFN3, CILP2, TSSK6,
PRR25, GNG13, MIR662, CHTF18, OR10H2, RPUSD1, SPATA41, OR4C15, LINC01281, DUSP21, ZNF254, PLAAT5, ZNF101, FAM47A, OR4F13P, CYP4F3, FAM234A, ARHGDIG, RGS11, LGALS12, PLAAT4, ADAMTS17, PLAAT2, BORCS8, MEF2B,
BORCS8-MEF2B, TMEM47, MAGEB16, FBXL16, OR4C46, MSLN, MPG, MAU2, OR4A15, CERS3, ANKS1B, ZNF486, OR4C16, PLAAT3, SPATA19, OTC, DIPK2B, MIR1270, SUGP1, HAPLN4, TM6SF2, REXO2, B3GAT1, B3GAT1-DT, NXPE4,
NXPE1, OR4C6, CYP4F8, CPAMD8, ASRGL1, PDIA2, LOC100128239, THYN1, ACAD8, JAM3, NCAPD3, SRPX, TRMT112, CCDC88B, PRDX5, NHLRC4, TRIM51HP, RASAL3, MIR1237, RPS6KA4, PIGQ, WFIKKN1, METTL26, MCRIP2, TRIM48,
FAM47B, WDR90, LINC02909, CFAP47, RHBDL1, RHOT2, JMJD8, WDR24, STUB1, MIR5587, LINC00235, MIR3176, NME4, PGAP6, LOC100134368, DECR2, PRR35, CAPN15, AXIN1, ZNF253, ZNF93, ZNF506, OR4A5, ZNF826P, ZFTA,
OR4A16, RPGR, GPR34, FUNDC1, GPR82, MAOB, NDP, NR2C2AP, RFXANK, NCAN, ARL4C, RBM7, GATAD2A, KRABD4, NXPE2, BRD4, EPHX3, PGLYRP2, CYP4F22, OR8U8, VPS26B, LUC7L, H2AP, GPR137, KCNK4,
CATSPERZ, ESRRA, MID1IP1, OR8B4, AKAP8, AKAP8L, WIZ, MIR1470, TRPT1, MRPL28, RAB11FIP3, RTN3, SPINDOC, FERMT3, RAB40C, PPP1R2C, MAOA, LANCL3, NYX, LOC100132831, POLR3K, OR8D4, OR6X1, OR4D5, OR6T1,
MIR100, MIRLET7A2, OR4S2, GLB1L3, OR6M1, TMEM225, ZNF14, OR10S1, OR8B2, OR8B3, OR8D2, BAD, PLCB3, PPP1R14B, OR8B8, OR10G7, OR10G4, OR10G9, OR10G8, ZNF257, FKBP2, OR8G5, OR8G1, NUDT22, VEGFB,
DNAJC4, SLC22A12, SLC22A11, OR8D1, FLRT1, BCAT1, ATL3, STIP1, POU3F3, FGF1, TMEM51, CASK, USP9X, DDX3X, OR5L2, MAGED1, NUDT11, OR5D13, KRAS, MED26, BCOR, MPC1L, MED14, ATP6AP2, CXorf38,
CHST7, ZNF674-AS1, EFHC2, ZBTB3, USP2-AS1, CCDC59, VWA5A, RNU6-16P, OR5T2, TBCEL, APOA5, BLID, SYP, SLC38A5, GPKOW, PRAF2, WDR45, PORCN, FTSJ1, PLP2, PRICKLE3, TFE3, CCDC120, GRIPAP1, KCND1,
OTUD5, UXT, UXT-AS1, CXXC1P1, RASGRP2, SNRNP25, HTR3A, NNMT, C1QTNF5, RNF26, MFRP, USP2, NOTCH3, MCAM, C11orf71, THY1, FYRD1, PANX3, MARK2, RCOR2, TMPRSS5, CLDN25, IRAG2, MIR3612, SIK3-IT1,
ZW10, OR5D18, OR5D14, OR5L1, NPRL3, PRRG1, NECTIN1, ETFRF1, DNAI7, MIR4493, SLC15A4, NUDT10, BMP15, XAGE5, GSPT2, BSX, LOC341056, HSPA8, CLMP, GLT1D1, KDM6A, ZNF674, SLC9A7, LINC01545, RP2,
MIR125B1, MIR100HG, SPA17, SIAE, ZBTB16, OR4P4, METTL25, RHBDF1, APOA4, STAMBP, C2orf78, DUSP11, ACTG2, TPRKB, APOC3, APOA1, GRAMD1B, PIWIL1, BUD13, ZPR1, LOC100190940, DGUOK, GAGE12C, EBP, GAGE1,
GAGE5, GAGE4, GAGE6, WDR13, GAGE13, GAGE8, PAGE1, GLOD5, TBC1D25, FOXP3, PPP1R3F, GAGE7, WAS, DGKK, GAGE12H, GAGE12I, GAGE12J, GAGE12B, GAGE12D, GAGE12E, GAGE12F, GAGE12G, RBM3, PQBP1, SUV39H1,
GAGE2D, TIMM17B, ERAS, GAGE2E, GAGE2A, GAGE2B, GAGE2C, PIM2, SLC35A2, PCSK1N, MAGIX, FZD10, FZD10-AS1, MIR617, MTHFD2, TET3, MOB1A, BOLA3-DT, BOLA3, CFP, ELK1, TACR1, HTR3B, CASP14, PANTR1,
OR8B12, OR5J2, HK2, SEMA4F, BACE1-AS, BACE1, USP28, LINC01114, LINC01102, NRXN2, OR8A1, LOC100287010, CEP164, RNF214, PCSK7, TAGLN, LOC100652768, SIDT2, ANKK1, OR5D16, SPANXN5, MIR4301, DRD2, TIMP1, ZNF41,
MIR4769, ARAF, JHY, POLE4, PLET1, PTS, NR0B1, SCN3B, HYLS1, PUS3, DDX25, LBX2, PCGF1, TLX2, LBX2-AS1, WBP1, MOGS, TTC31, CCDC142, MRPL53, DQX1, PATE4, INO80B-WBP1, C2orf81, STT3A,
WDR54, INO80B, RTKN, EI24, ACRV1, PATE1, PATE2, CHEK1, FEZ1, PATE3, HACL2, SYDE1, OR5AS1, ZNF202, UBASH3B, DOK1, M1AP, TRIM51, NLRX1, ABCG4, NHERF4, LIN7A, MIR618, CCDC22, HDAC6,
SSX5, CCNB3, AKAP4, GATA1, DRC12, ZNF182, SF1, PYGM, MYF5, MYF6, VPS11, HMBS, H2AX, C2CD2L, HINFP, DPAGT1, HYOU1, CBL, OR1I1, MACROD1, SLC37A4, MIR5000, TEX12, IL18, BCO2,
SDHD, TIMM8B, CDON, OR8H3, TTC12, NCAM1-AS1, NAA40, LINC02393, TMPRSS13, HBM, HBA1, HBA2, HBQ1, FXYD6, FXYD2, FXYD6-FXYD2, OR8G2P, SORL1, XAGE3, DSCAML1, AUP1, LOXL3, HTRA2, SYN1, RGN,
ZNF157, SNORA11C, JADE3, MAGEB2, MAGEB3, MAGEB1, MAGEB4, LINC00900, PIH1D2, DLAT, SLC4A5, DCTN1, OR8H2, DCTN1-AS1, OR8I2, NCAM1, ROBO3, ROBO4, KBTBD3, AASDHPPT, MIR920, FAM9A, LOC100288814, ZNF81, SHROOM4,
PAGE4, CACNA1F, RPUSD4, PTPRQ, RIMBP2, MIR4492, UPK2, GSEC, SENCR, SIRAL1, SRPRA, FLI1, KCNJ1, FOXRED1, TIRAP, DCPS, CXCR5, ESAM, VSIG2, BCL9L, MSANTD2, TP53AIP1, STX2, FDXACB1, KCNJ5-AS1,
OR8J3, OR8K5, CFAP68, NKAPD1, KCNJ5, E2F7, MIR548F5, CRTAM, SYT10, CRYAB, C11orf52, DIXDC1, HSPB2-C11orf52, HSPB2, GRIK4, TMEM218, HEPN1, HEPACAM, DDX6, PPFIA2, ALMS1, ARHGAP32, CCDC15, PPP4R3C, EVA1A,
ETF1, UBA1, INE1, USP11, CDK16, RBM10, NDUFB11, RIBC1, TSPYL2, HSD17B10, GPR173, KDM5C, SMC1A, NRGN, TASL, GK, RPL31, SNORD63, HSPA9, FDX1, BARX2, TREH, CHST10, SNORA74A, SNHG4,
NMS, PHLDB1, MSANTD4, NAT8, TECTA, PDCL3, CADM1, OR5I1, MIR502, MIR4699, MIR188, MIR501, MIR532, MIR362, USP27X-DT, USP27X, MIR500A, MIR500B, MIR660, ZNF630, MIR3656, TRAPPC4, RPS25, KIRREL3-AS2, RPL23AP64,
PKNOX2, SC5D, TRIM29, CSRP2, ZDHHC17, TYRO3P, ACSS3, OR10AG1, LINC00507, LRRTM2, NRG4, FBXO22-AS1, PAFAH1B2, OTOGL, SNORD89, CNOT11, MIR4313, CIMAP1C, DNM1P35, RNF149, MIR5696, SNX19, VENTXP1, SSX8P, SSX7,
COX8A, MIR221, MIR222, IQSEC2, TAB3, ARHGAP20, MEN1, MAP4K2, LONRF2, VCX3B, FAM9B, OR5F1, ST3GAL4, MIR3167, KIRREL3-AS3, SSX1, SSX3, LOC649133, CLCN5, GLB1L2, TLCD5, POU2F3, SHROOM2, BBS10, OSBPL8,
ANOS1, BDNF, NFRKB, TMEM45B, IFT46, ARCN1, MIR34C, MIR34B, OR7E5P, BTG4, OPCML, CTNNA1, ECSCR, STING1, CYP4F12, SLC37A2, GOLGA6A, NEIL1, MIR631, MAN2C1, ADAMTS15, COMMD4, CREG2, PAIP2, DCAF8L2,
MAGEB10, RFX8, UBE2D2, MPZL3, TSPAN7, MPZL2, SCN2B, JAML, MIRLET7F2, MIR98, GCFC2, CD3E, SCN4B, TMPRSS4, GOLGA6D, GOLGA6C, PRMT2IP, MATR3, CARD18, GPR143, FTHL17, CASP4, OR5W2, APLP2, CASP1,
CARD16, CARD17P

Low copy number (433):
TACO1, C17orf58, PSMC5, CACNG5, LRRC37A3, PECAM1, CACNG1, GNA13, STRADA, LIMD2, MIR5047, AMZ2P1, LOC729683, HELZ, MIR3064, SNORA38B, SCN4A, CD79B, DCAF7, MILR1, TTC39B, SMARCD2, APOH, ACE, MIR634,
CSHL1, ALDH1A2, ARHGAP27P1, SNORA50C, DDX5, SNORD104, ICAM2, GH1, CEP95, POLG2, MAP3K3, TCAM1P, RRAS2, PRR29, MRC2, KCNH6, NOL11, FTSJ3, KPNA2, PLEKHM1P1, KCNT1, CAMSAP1, LOC400620, COG1, SSTR2,
VCF1, CDC42EP4, SOX9, MTNAP1, CPSF4L, CBLN4, TBC1D3P2, INTS2, EFCAB3, METTL2A, TLK2, CYB561, APTX, LINC01619, MED13, LINC01310, LOC100507351, SMURF2, KCNJ16, KCNJ2-AS1, ABCA10, MAP2K6, ABCA9, ABCA6, MIR4524B,
MIR4524A, ABCA5, GPR83, CCDC47, KDM4C, PSMD12, ACER2, LINC00426, BPTF, ABCA8, MARCHF10, MIR635, RGS9, RBMXL3, ZFP57, MOG, PRKAR1A, WIPI1, CACNG4, AXIN2, ERN1, TANC2, LINC00469, KCNJ2, H2BC18,
AMZ2, LOC440461, LINC00674, MIR374A, TAF9B, NAP1L2, MAP2K4P1, NAP1L6P, PBDC1, PABPC1L2A, FGF16, SLC16A2, PABPC1L2B, RLIM, MIR374B, MIR545, MAGT1, FAM226B, FAM226A, MAGEE1, CYSLTR1, XIST, MIR374C, PGK1, FTX,
MIR421, TENT5D, PGAM4, CHIC1, ZCCHC13, UPRT, NEXMIF, MIR384, PHKA1, TSIX, COX7B, CDX4, GH2, CSH2, TMEM215, ERGIC1, TAF1L, PDLIM3, LINC00511, DDX42, IGBP1, SLC7A3, AWAT1, TEX11, RAB41,
PDZD11, ARR3, GDPD2, DLG3, KIF4A, NONO, GJB1, ZMYM3, ITGB1BP2, SNX12, OGT, INGX, TAF1, RPS4X, LOC100132741, LINC00891, LUZP2, PJA1, TTC3P1, EFNB1, YIPF6, NALF2, PNMA3, FRMD8P1, LAS1L,
RTL3, ZC3H12B, MIR548M, JPX, SH3BGRL, MAGEE2, MIR4328, P2RY10, ATP7A, MIR676, HIPK1, NRAS, SIKE1, CSDE1, NHLH2, SLC22A15, BCAS2, DENND2C, INTS6L, ZNF449, SMIM10L2A, SMIM10L2B, ETDB, P2RY4, RPS26P11,
CXorf65, FOXO4, IL2RG, GCNA, CXCR3, CITED1, ERCC6L, PIN4, SLC16A6, WLS, POF1B, BRWD3, HMGN5, GNG12-AS1, POU3F4, LPAR4, UBE2DNL, STARD8, ZNF711, AWAT2, CSH1, TRIM33, SYCP1, TSPAN2, TSHB,
AMPD1, VANGL1, ZNF75D, CT55, SMIM10, RTL8A, RTL8B, RTL8C, FAM20A, CEP112, NLGN3, MED12, FLJ44635, ABCB7, ZDHHC15, GPR174, SATL1, ITM2A, AR, OTUD6A, TZMP1, TOPORS, NDUFB6, OLFML3, RIGI,
CASQ2, TULP4, SLITRK4, SPANXB1, MAP7D3, FHL1, ADGRG4, MIR934, HTATSF1, BRS3, SYT6, ARSG, ATRX, EDA2R, CYLC1, MIR223, ACO1, GPR101, SNORD61, RBMX, NGF, PITPNC1, SDK2, UBE2NL, MAGEC2,
SPANXN4, LDOC1, SPANXC, ARHGEF6, CD40LG, CT45A6, SLC9A6, MMGT1, LINC00892, HDAC8, LRCH2, CT45A1, RORA, MIR510, MIR509-1, MIR509-2, MIR509-3, MIR506, MIR508, MIR514B, MIR507, ZIC3, ITPK1, CDR1, LINC00632,
SOX3, APOOL, MAGEC3, SAGE1, RTL5, HDX, CHM, KLHL4, LINC00971, RAB33A, ZDHHC9, UTP14A, SLITRK2, TEX2, MIR890, MIR888, MIR891B, MIR891A, RUNX1T1, VGLL1, VSIG4, HEPH, ATP8A2, MIR514A3, MIR514A2,
PLAC1, LINC00629, MIR424, MIR450A2, MIR503, MIR450A1, MIR450B, MIR542, MIR503HG, PHF6, HPRT1, OR13H1, SASH3, ZNF280C, BCORL1, AIFM1, XPNPEP2, ENOX2, RBMX2, SLC25A14, GPR119, PRR32, DCAF12L1, MIR892B, MIR892A,
MIR320D2, MAGEC1, FGF13, SRD5A1P1, CT45A2, TBX22, MAST4, PABIR2, PABIR3, MOSPD1, CCDC160, MIR106A, MIR92A2, MIR18B, MIR20B, MIR363, MIR19B2, IGSF1, APLN, SMARCA1, ARHGAP36, RAP2C, STK26, TFDP3, USP26,
CYP1B1-AS1, SPANXN1, SPANXN3, SPANXN2, SPANXD, LOC100129520, FGF13-AS1, MIR504, CXorf66, MIR505, CT45A3, TRIM16, LINC00673, GPC4, ELF4, MBNL3, HS6ST2-AS1, SVIL, TENM1, SEPTIN9, DCAF12L2, DCC, CT45A5, MTMR8, MCF2,
MSN, CIMIP6, MIR514A1, PRKCA, GPC3, FRMD7, GSTM2, OPHN1, SMARCA2, F9, RPS6KA6, DTNBP1, CYTOR, ACTRT1, ISL2, EDA, PRIM2, DGAT2L6, AFG2A, FIRRE, HS6ST2, ATP11C, PCDH9, NHSL2, KHDRBS2,
SLC39A11, CFHR3, SLITRK1, LAD1, OCRL, CIMAP1B, TNNI1, SGMS1
